Organism: Danio rerio
Source: Alliance of Genome Resources disease annotations
Evidence codes: IEA electronic annotation

Associated genes (1):
- ethe1 (ETHE1 persulfide dioxygenase): implicated via orthology, IEA based on CG30022 (Dme), ETHE1 (Hsa), Ethe1 (Mmu)

Disease: ethylmalonic encephalopathy
A mitochondrial metabolism disease that is characterized by neurodevelopmental delay and regression, prominent pyramidal and extrapyramidal signs, recurrent petechiae, orthostatic acrocyanosis, and chronic diarrhea; it has material basis in homozygous or compound heterozygous mutation in the ETHE1 gene, which encodes a mitochondrial matrix protein, on chromosome 19q13.
Identifier: DOID:0060640
Synonyms: EE; encephalopathy, petechiae, and ethylmalonic aciduria; Epema Syndrome; syndrome of encephalopathy, petechiae, and ethylmalonic aciduria
Parent terms: is a mitochondrial metabolism disease
